# gonadal sheath cell

Organism: Caenorhabditis elegans
Source: Alliance of Genome Resources curated wild-type expression

five pairs of thin gonadal sheath cells form a single layer covering the germ line component of each arm, each pair occupying a stereotyped position along the gonad proximal-distal axis.

Genes expressed here (245):
- aak-2: (Nematoda Life Stage, in situ reporter) PMID:18408008
- aakg-5: (Nematoda Life Stage, in situ reporter) PMID:24516399
- aass-1: (adult Ce, in situ reporter) PMID:30573525
- aat-1: (Nematoda Life Stage, in situ reporter) PMID:15338614
- abts-2: (Nematoda Life Stage, in situ reporter) PMID:15814591
- acs-1: (adult Ce, in situ reporter) PMID:22426533
- acs-4: (Nematoda Life Stage, in situ reporter) PMID:37164154
- adah-1: (Nematoda Life Stage, in situ reporter) PMID:15338614
- adss-1: (Nematoda Life Stage, in situ reporter) PMID:15338614
- alg-1: (Nematoda Life Stage, in situ reporter) PMID:15338614; (Nematoda Life Stage, in situ reporter) PMID:22370633; 2 more
- alg-2: (Nematoda Life Stage, expression assay) PMID:36790166; (Nematoda Life Stage, in situ reporter) PMID:22448270
- amph-1: (Nematoda Life Stage, in situ reporter) PMID:19915558
- ant-1.1: (Nematoda Life Stage, in situ reporter) PMID:18498090
- apx-1: (Nematoda Life Stage, in situ reporter) PMID:19564624
- arf-1: (Nematoda Life Stage, in situ reporter) PMID:15576487; (Nematoda Life Stage, in situ reporter) PMID:15338614
- arg-1: (Nematoda Life Stage, in situ reporter) PMID:19564624
- ari-1.1: (Nematoda Life Stage, in situ reporter) PMID:16457801
- bar-1: (Nematoda Life Stage, in situ reporter) PMID:15282167
- bcat-1: (Nematoda Life Stage, in situ reporter) PMID:15338614; (Nematoda Life Stage, in situ reporter) PMID:21611156
- bcl-7: (larva Ce, in situ reporter) PMID:25569233; (adult Ce, in situ reporter) PMID:25569233; 1 more
- C05D11.5: (Nematoda Life Stage, in situ reporter) PMID:15338614
- C23H4.6: (Nematoda Life Stage, in situ reporter) PMID:15338614
- C32F10.8: (Nematoda Life Stage, in situ reporter) PMID:15338614
- cacn-1: (Nematoda Life Stage, RNA in situ) PMID:27046631; (Nematoda Life Stage, in situ reporter) PMID:20188721
- casy-1: (Nematoda Life Stage, in situ reporter) PMID:29529030; (Nematoda Life Stage, in situ reporter) PMID:15338614; 1 more
- catp-6: (Nematoda Life Stage, expression assay) PMID:29547664; (Nematoda Life Stage, in situ reporter) PMID:24130856
- catp-7: (Nematoda Life Stage, expression assay) PMID:29547664
- cav-2: (Nematoda Life Stage, in situ reporter) PMID:15338614
- cdc-73: (Nematoda Life Stage, in situ reporter) PMID:15338614
- cdk-11.1: (Nematoda Life Stage, in situ reporter) PMID:29886128
- cdk-11.2: (Nematoda Life Stage, in situ reporter) PMID:29886128
- ced-1: (adult Ce, in situ reporter) PMID:30451835
- ced-5: (adult Ce, in situ reporter) PMID:30451835
- ceh-18: (Nematoda Life Stage, immunohistochemistry) PMID:7958868
- ceh-32: (Nematoda Life Stage, immunohistochemistry) PMID:11476572
- cex-1: (Nematoda Life Stage, in situ reporter) PMID:16480708; (Nematoda Life Stage, in situ reporter) PMID:15338614
- cfim-2: (Nematoda Life Stage, in situ reporter) PMID:15338614
- cle-1: (Nematoda Life Stage, in situ reporter) PMID:11257122
- copd-1: (Nematoda Life Stage, in situ reporter) PMID:15338614
- cpl-1: (Nematoda Life Stage, in situ reporter) PMID:24829385
- cwc-15: (Nematoda Life Stage, in situ reporter) PMID:15338614
- daf-16: (Nematoda Life Stage, in situ reporter) PMID:24120884
- daf-2: (all stages Ce, expression assay) PMID:36284093
- dao-5: (Nematoda Life Stage, in situ reporter) PMID:24722283
- ddo-3: (Nematoda Life Stage, in situ reporter) PMID:15338614; (Nematoda Life Stage, in situ reporter) PMID:22393259
- dgn-1: (Nematoda Life Stage, in situ reporter) PMID:16611689
- dhhc-4: (Nematoda Life Stage, in situ reporter) PMID:15338614
- dhs-21: (Nematoda Life Stage, in situ reporter) PMID:21477590
- div-1: (Nematoda Life Stage, in situ reporter) PMID:29775245
- dnj-27 (DnaJ homolog subfamily C member 10;Thioredoxin domain-containing protein): (Nematoda Life Stage, in situ reporter) PMID:23641861
- dyn-1: (Nematoda Life Stage, in situ reporter) PMID:16740477
- egrh-1 (Early growth response factor homolog 1): (Nematoda Life Stage, immunohistochemistry) PMID:20736289
- ehbp-1: (Nematoda Life Stage, in situ reporter) PMID:20573983
- eif-6: (Nematoda Life Stage, in situ reporter) PMID:15338614
- ergo-1: (Nematoda Life Stage, expression assay) PMID:36790166
- evl-20: (Nematoda Life Stage, in situ reporter) PMID:12015966
- F23F1.5: (Nematoda Life Stage, in situ reporter) PMID:15338614
- F33H2.3: (Nematoda Life Stage, in situ reporter) PMID:15338614
- F35D11.3: (Nematoda Life Stage, in situ reporter) PMID:15338614
- F37H8.5: (Nematoda Life Stage, in situ reporter) PMID:15338614
- F43B10.1: (Nematoda Life Stage, in situ reporter) PMID:15338614
- F53E10.1: (Nematoda Life Stage, in situ reporter) PMID:15338614
- F53E4.1: (Nematoda Life Stage, in situ reporter) PMID:15338614
- famk-1 (Extracellular serine/threonine protein kinase CeFam20): (L4 larva Ce, in situ reporter) PMID:31541016
- fasn-1: (Nematoda Life Stage, expression assay) PMID:32735213
- fkh-6: (L3 larva Ce, expression assay) PMID:32550370; (Nematoda Life Stage, in situ reporter) PMID:12568714; 2 more
- fli-1: (Nematoda Life Stage, in situ reporter) PMID:18485202
- fln-1: (Nematoda Life Stage, in situ reporter) PMID:20707996; (Nematoda Life Stage, in situ reporter) PMID:21799850
- folt-1: (Nematoda Life Stage, in situ reporter) PMID:15338614
- frl-1 (GBD/FH3 domain-containing protein): (Nematoda Life Stage, in situ reporter) PMID:15338614
- glb-3: (Nematoda Life Stage, in situ reporter) PMID:36370505
- gop-1: (Nematoda Life Stage, in situ reporter) PMID:28424218
- gpa-7 (Guanine nucleotide-binding protein alpha-7 subunit): (Nematoda Life Stage, in situ reporter) PMID:15338614
- gsr-1: (Nematoda Life Stage, in situ reporter) PMID:27117030
- hda-2: (adult Ce, in situ reporter) PMID:34843089
- hmgr-1: (Nematoda Life Stage, in situ reporter) PMID:24918786
- hpk-1: (Nematoda Life Stage, in situ reporter) PMID:23904186
- hpo-8: (Nematoda Life Stage, in situ reporter) PMID:37164154
- idh-1: (Nematoda Life Stage, in situ reporter) PMID:15338614
- idhb-1: (Nematoda Life Stage, in situ reporter) PMID:15338614
- iglr-2: (Nematoda Life Stage, in situ reporter) PMID:27082444
- ins-23: (Nematoda Life Stage, in situ reporter) PMID:23539137
- inx-10: (Nematoda Life Stage, in situ reporter) PMID:19621339; (Nematoda Life Stage, in situ reporter) PMID:12064609
- inx-14 (Innexin-14): (Nematoda Life Stage, immunohistochemistry) PMID:21889935; (Nematoda Life Stage, immunohistochemistry) PMID:19502483
- inx-22 (Innexin): (Nematoda Life Stage, immunohistochemistry) PMID:19502483
- inx-5: (Nematoda Life Stage, in situ reporter) PMID:19621339
- inx-8: (Nematoda Life Stage, immunohistochemistry) PMID:25195067; (Nematoda Life Stage, in situ reporter) PMID:19621339; 1 more
- inx-9: (Nematoda Life Stage, in situ reporter) PMID:12064609; (Nematoda Life Stage, in situ reporter) PMID:19621339; 1 more
- itr-1: (Nematoda Life Stage, in situ reporter) PMID:10499793
- K12H6.12: (Nematoda Life Stage, in situ reporter) PMID:17244357
- kin-10: (Nematoda Life Stage, immunohistochemistry) PMID:24824786; (Nematoda Life Stage, in situ reporter) PMID:24824786
- kin-19: (Nematoda Life Stage, in situ reporter) PMID:15338614
- ldb-1: (Nematoda Life Stage, in situ reporter) PMID:10993673
- let-502: (Nematoda Life Stage, in situ reporter) PMID:15338614
- let-60: (L4 larva Ce, expression assay) PMID:37692087
- let-7: (Nematoda Life Stage, in situ reporter) PMID:18981266
- lev-11: (Nematoda Life Stage, immunohistochemistry) PMID:15064356
- lhpp-1: (Nematoda Life Stage, in situ reporter) PMID:15338614
- lim-7: (Nematoda Life Stage, in situ reporter) PMID:16905130; (Nematoda Life Stage, in situ reporter) PMID:10419689; 3 more
- lim-8 (PDZ domain-containing protein): (Nematoda Life Stage, in situ reporter) PMID:17761533
- lim-9: (Nematoda Life Stage, in situ reporter) PMID:17761533
- lin-4: (Nematoda Life Stage, in situ reporter) PMID:18981266
- lsm-6: (Nematoda Life Stage, in situ reporter) PMID:12915588
- lst-4: (Nematoda Life Stage, in situ reporter) PMID:23696751
- M60.6: (Nematoda Life Stage, in situ reporter) PMID:16480708
- mab-10 (NAB transcription cofactor mab-10): (Nematoda Life Stage, RNA in situ) PMID:21862562
- mai-2: (Nematoda Life Stage, in situ reporter) PMID:15338614
- mct-6 (Major facilitator superfamily (MFS) profile domain-containing protein): (Nematoda Life Stage, in situ reporter) PMID:15338614
- mdt-15: (Nematoda Life Stage, in situ reporter) PMID:15338614
- mett-10: (Nematoda Life Stage, in situ reporter) PMID:19596901
- mfb-1 (F-box domain-containing protein): (Nematoda Life Stage, in situ reporter) PMID:15338614
- mig-38: (Nematoda Life Stage, in situ reporter) PMID:22732572
- mir-240: (Nematoda Life Stage, in situ reporter) PMID:18981266
- mir-246: (Nematoda Life Stage, in situ reporter) PMID:18981266
- mir-53: (Nematoda Life Stage, in situ reporter) PMID:18981266
- mir-71: (Nematoda Life Stage, in situ reporter) PMID:18981266
- mir-786: (Nematoda Life Stage, in situ reporter) PMID:18981266
- mir-85: (Nematoda Life Stage, in situ reporter) PMID:18981266
- mlp-1: (Nematoda Life Stage, in situ reporter) PMID:15338614
- mrps-23: (Nematoda Life Stage, in situ reporter) PMID:15338614
- mstr-1: (Nematoda Life Stage, in situ reporter) PMID:15338614
- mtm-1: (Nematoda Life Stage, in situ reporter) PMID:21490059
- ncr-1: (Nematoda Life Stage, in situ reporter) PMID:15509773
- ncr-2: (Nematoda Life Stage, in situ reporter) PMID:15509773
- nfm-1: (Nematoda Life Stage, in situ reporter) PMID:31358532
- nmr-1: (Nematoda Life Stage, in situ reporter) PMID:16267094
- nra-4: (Nematoda Life Stage, in situ reporter) PMID:15338614
- nrde-3: (Nematoda Life Stage, expression assay) PMID:36790166
- nssp-84: (Nematoda Life Stage, in situ reporter) PMID:18284693
- nstp-4: (Nematoda Life Stage, in situ reporter) PMID:15338614
- nte-1 (Patatin-like phospholipase domain-containing protein ZK370.4): (Nematoda Life Stage, in situ reporter) PMID:15338614
- ntfc-1: (Nematoda Life Stage, in situ reporter) PMID:15338614
- ntl-2.1 (NOT2/NOT3/NOT5 C-terminal domain-containing protein): (Nematoda Life Stage, in situ reporter) PMID:15338614
- octr-1: (Nematoda Life Stage, in situ reporter) PMID:15338614
- oga-1 (protein O-GlcNAcase): (Nematoda Life Stage, in situ reporter) PMID:15338614
- orai-1: (Nematoda Life Stage, in situ reporter) PMID:17218360
- ost-1: (Nematoda Life Stage, in situ reporter) PMID:15338614
- pad-2: (Nematoda Life Stage, in situ reporter) PMID:15233996
- pals-26: (Nematoda Life Stage, in situ reporter) PMID:15338614
- paqr-1: (Nematoda Life Stage, in situ reporter) PMID:21712952; (Nematoda Life Stage, in situ reporter) PMID:32750056
- paqr-2: (Nematoda Life Stage, in situ reporter) PMID:21712952
- paqr-3: (Nematoda Life Stage, in situ reporter) PMID:21712952
- par-3: (Nematoda Life Stage, immunohistochemistry) PMID:15151982
- pas-5: (Nematoda Life Stage, in situ reporter) PMID:21930893
- pat-10: (Nematoda Life Stage, immunohistochemistry) PMID:15064356
- pdhb-1: (Nematoda Life Stage, in situ reporter) PMID:15338614
- perm-5: (Nematoda Life Stage, in situ reporter) PMID:16480708
- pezo-1 (Piezo-type mechanosensitive ion channel component 1): (all stages Ce, expression assay) PMID:32490809
- pfn-1 (Profilin-1): (Nematoda Life Stage, in situ reporter) PMID:16317718
- phaf-1: (L4 larva Ce, in situ reporter) PMID:38869949
- pitr-1: (Nematoda Life Stage, in situ reporter) PMID:27449055
- plc-3 (1-phosphatidylinositol 4,5-bisphosphate phosphodiesterase gamma plc-3): (Nematoda Life Stage, in situ reporter) PMID:15194811
- plx-2: (Nematoda Life Stage, in situ reporter) PMID:15030761
- pod-2: (Nematoda Life Stage, expression assay) PMID:32735213; (Nematoda Life Stage, in situ reporter) PMID:15338614
- ppk-1: (Nematoda Life Stage, in situ reporter) PMID:17475243
- pxf-1: (Nematoda Life Stage, in situ reporter) PMID:15525675
- R11F4.1: (Nematoda Life Stage, in situ reporter) PMID:15338614
- R12C12.6: (Nematoda Life Stage, in situ reporter) PMID:11997343
- R12E2.13: (Nematoda Life Stage, in situ reporter) PMID:15338614
- rab-1: (Nematoda Life Stage, in situ reporter) PMID:15338614
- rab-10: (Nematoda Life Stage, in situ reporter) PMID:16394106
- rab-14: (Nematoda Life Stage, in situ reporter) PMID:20921409
- raga-1: (adult Ce, in situ reporter) PMID:20523893
- rege-1: (Nematoda Life Stage, in situ reporter) PMID:15338614
- rhr-1: (Nematoda Life Stage, in situ reporter) PMID:15338614
- rin-1 (Protein kinase domain-containing protein;Protein sprint;Rab-GAP TBC domain-containing protein;SH2 domain-containing protein;TLDc domain-containing protein;VPS9 domain-containing protein): (Nematoda Life Stage, in situ reporter) PMID:23900541
- rmd-1: (adult hermaphrodite Ce, in situ reporter) PMID:22901814
- rnf-121 (E3 ubiquitin ligase rnf-121): (Nematoda Life Stage, in situ reporter) PMID:20357004
- rpl-34: (Nematoda Life Stage, in situ reporter) PMID:15338614
- rps-29: (Nematoda Life Stage, in situ reporter) PMID:15338614
- rps-4: (Nematoda Life Stage, in situ reporter) PMID:15338614
- rpt-5: (Nematoda Life Stage, in situ reporter) PMID:15338614
- rsp-8: (Nematoda Life Stage, in situ reporter) PMID:15338614
- rund-1: (Nematoda Life Stage, in situ reporter) PMID:15338614
- sago-1: (Nematoda Life Stage, expression assay) PMID:36790166
- sahd-1: (Nematoda Life Stage, in situ reporter) PMID:15338614
- sams-5: (Nematoda Life Stage, in situ reporter) PMID:15338614
- sca-1: (Nematoda Life Stage, in situ reporter) PMID:11559701
- scav-3: (all stages Ce, in situ reporter) PMID:27810910
- sdhb-1: (Nematoda Life Stage, in situ reporter) PMID:15338614
- sec-5: (Nematoda Life Stage, in situ reporter) PMID:15338614
- sel-9: (Nematoda Life Stage, in situ reporter) PMID:15338614
- sex-1: (L3 larva Ce, in situ reporter) PMID:22901814
- shc-1 (SHC-transforming protein homolog 1): (Nematoda Life Stage, in situ reporter) PMID:15338614
- siah-1: (Nematoda Life Stage, in situ reporter) PMID:15338614
- sir-2.2 (NAD-dependent protein deacylase sir-2.2): (Nematoda Life Stage, in situ reporter) PMID:15338614
- slc-25A18.1: (Nematoda Life Stage, in situ reporter) PMID:15338614
- slc-5A12: (Nematoda Life Stage, in situ reporter) PMID:15338614
- smf-2: (Nematoda Life Stage, in situ reporter) PMID:19924247
- smgl-1: (Nematoda Life Stage, in situ reporter) PMID:15338614
- smo-1: (Nematoda Life Stage, in situ reporter) PMID:15466489; (Nematoda Life Stage, in situ reporter) PMID:15338614
- snap-29: (Nematoda Life Stage, in situ reporter) PMID:21545795
- snb-1: (Nematoda Life Stage, in situ reporter) PMID:15338614
- snx-1: (Nematoda Life Stage, in situ reporter) PMID:20133524
- somi-1: (Nematoda Life Stage, immunohistochemistry) PMID:21979920
- spc-1: (adult Ce, expression assay) PMID:30091661
- spot-1: (Nematoda Life Stage, in situ reporter) PMID:15338614
- spp-10 (Saposin B-type domain-containing protein): (Nematoda Life Stage, in situ reporter) PMID:15338614
- sra-14: (Nematoda Life Stage, in situ reporter) PMID:15338614
- srbc-58: (Nematoda Life Stage, in situ reporter) PMID:15338614
- srpa-68: (Nematoda Life Stage, in situ reporter) PMID:15338614
- stim-1: (Nematoda Life Stage, in situ reporter) PMID:16966474
- syf-3: (Nematoda Life Stage, in situ reporter) PMID:15338614
- T10B11.6: (Nematoda Life Stage, in situ reporter) PMID:21611156; (Nematoda Life Stage, in situ reporter) PMID:15338614
- T10F2.2: (Nematoda Life Stage, in situ reporter) PMID:15338614
- tag-123: (Nematoda Life Stage, in situ reporter) PMID:15338614
- tbc-2: (Nematoda Life Stage, in situ reporter) PMID:19542357
- tbh-1: (L4 larva Ce, in situ reporter) PMID:34836956; (Nematoda Life Stage, in situ reporter) PMID:15338614; 3 more
- tceb-3: (Nematoda Life Stage, in situ reporter) PMID:15338614
- tdc-1: (Nematoda Life Stage, in situ reporter) PMID:25594177
- ten-1: (Nematoda Life Stage, in situ reporter) PMID:15936327
- tmed-4: (Nematoda Life Stage, in situ reporter) PMID:15338614
- tomm-40: (Nematoda Life Stage, in situ reporter) PMID:21264209
- tps-1: (Nematoda Life Stage, in situ reporter) PMID:15338614
- tra-1: (adult Ce, expression assay) PMID:30599151; (larva Ce, expression assay) PMID:30599151
- trak-1: (Nematoda Life Stage, in situ reporter) PMID:18592415
- tsp-17: (Nematoda Life Stage, in situ reporter) PMID:25474638
- twk-1: (Nematoda Life Stage, in situ reporter) PMID:22887816
- twk-6 (Potassium channel domain-containing protein): (Nematoda Life Stage, in situ reporter) PMID:15338614
- ubq-2: (Nematoda Life Stage, in situ reporter) PMID:7556908
- ufm-1: (Nematoda Life Stage, in situ reporter) PMID:15338614
- unc-108: (Nematoda Life Stage, in situ reporter) PMID:18256195
- unc-120: (Nematoda Life Stage, expression assay) PMID:29314608
- unc-43: (Nematoda Life Stage, immunohistochemistry) PMID:16267094
- unc-44: (embryo Ce, expression assay) PMID:28087624; (larva Ce, expression assay) PMID:28087624
- unc-60: (Nematoda Life Stage, immunohistochemistry) PMID:18653537
- unc-73 (CRAL-TRIO domain-containing protein;DH domain-containing protein;Rho guanine nucleotide exchange factor 26;Triple functional domain protein): (Nematoda Life Stage, in situ reporter) PMID:9529254; (Nematoda Life Stage, in situ reporter) PMID:16140983
- unc-87: (Nematoda Life Stage, in situ reporter) PMID:25717181
- utx-1: (Nematoda Life Stage, immunohistochemistry) PMID:22570628
- vab-1: (Nematoda Life Stage, in situ reporter) PMID:16267094; (Nematoda Life Stage, in situ reporter) PMID:12533508
- vav-1: (Nematoda Life Stage, in situ reporter) PMID:16213217
- vpr-1: (Nematoda Life Stage, in situ reporter) PMID:22264801
- vps-18: (Nematoda Life Stage, in situ reporter) PMID:18923146
- vps-32.1: (Nematoda Life Stage, in situ reporter) PMID:15338614
- vps-37: (Nematoda Life Stage, in situ reporter) PMID:15338614
- vsra-1: (Nematoda Life Stage, expression assay) PMID:36790166
- W08F4.3: (Nematoda Life Stage, in situ reporter) PMID:15338614
- W09C5.1: (Nematoda Life Stage, in situ reporter) PMID:15338614; (Nematoda Life Stage, in situ reporter) PMID:21611156
- wdr-23: (Nematoda Life Stage, in situ reporter) PMID:15338614
- wdr-5.1: (Nematoda Life Stage, in situ reporter) PMID:17967446
- wrt-5: (Nematoda Life Stage, in situ reporter) PMID:10523520
- xnp-1: (Nematoda Life Stage, in situ reporter) PMID:15328017
- yap-1: (Nematoda Life Stage, in situ reporter) PMID:23396260
- zfp-2: (Nematoda Life Stage, in situ reporter) PMID:17417969
- zipt-17: (Nematoda Life Stage, in situ reporter) PMID:15338614

Further genes annotated to more specific terms (5):
glb-12 lin-12 sorb-1 tni-1 unc-27

Identifier: WBbt:0005828
Parent terms: is a smooth muscle; is a muscle of the reproductive system; is a hermaphrodite somatic gonadal cell
Child terms with annotated genes: anterior gonadal sheath cell (5); posterior gonadal sheath cell (2)
